Gene list: regulation of gamma-delta t cell differentiation
Species: Homo sapiens
Database: Harmonizome dataset GO Biological Process Annotations 2015
Description: Any process that modulates the frequency, rate or extent of gamma-delta T cell differentiation. (Gene Ontology, GO_0045586)
Link: http://amigo.geneontology.org/amigo/term/GO:0045586
Set type: biological process

Genes (8):
EGR3, LCK, NCKAP1L, RORC, SOX13, STAT5A, STAT5B, SYK
